purinergic nucleotide receptor activity (GO:0001614)
Homo sapiens, miEAA, GO Annotations indirect mature

microRNAs (58):
hsa-miR-186-5p, hsa-miR-6790-3p, hsa-miR-6833-3p, hsa-miR-520h, hsa-miR-627-3p, hsa-miR-6852-5p, hsa-miR-1298-3p, hsa-miR-301b-5p, hsa-miR-4753-3p, hsa-miR-4524b-3p, hsa-miR-26b-5p, hsa-miR-219a-5p, hsa-miR-3934-5p, hsa-miR-186-3p, hsa-miR-661, hsa-miR-4682, hsa-miR-17-3p, hsa-miR-3922-3p, hsa-miR-216b-5p, hsa-miR-4793-5p, hsa-miR-130b-5p, hsa-miR-4653-5p, hsa-miR-544b, hsa-miR-764, hsa-miR-6880-3p,
hsa-miR-1200, hsa-miR-301a-5p, hsa-miR-4768-5p, hsa-miR-6735-3p, hsa-miR-3921, hsa-miR-218-1-3p, hsa-miR-876-5p, hsa-miR-150-5p, hsa-miR-342-3p, hsa-miR-3176, hsa-miR-520g-3p, hsa-miR-221-5p, hsa-miR-6809-3p, hsa-miR-640, hsa-miR-146a-3p, hsa-miR-4312, hsa-miR-9-3p, hsa-miR-1324, hsa-miR-125a-3p, hsa-miR-4794, hsa-miR-3167, hsa-miR-381-3p, hsa-miR-378a-5p, hsa-miR-3190-5p, hsa-miR-6778-3p,
hsa-miR-6821-3p, hsa-miR-3191-5p, hsa-miR-335-5p, hsa-miR-4324, hsa-miR-3126-3p, hsa-miR-664a-5p, hsa-miR-98-5p, hsa-miR-8073
